Regulon: NAC004 binding targets
Species: Arabidopsis thaliana
Database: Plant Cistrome DAP-seq (O'Malley et al. 2016)
Family: NAC
Product: NAC domain containing protein 4
GEO sample: GSM1925534
Assay: DAP-seq on PCR-amplified, unmethylated leaf genomic DNA
Peaks: 8165
Target rule: peak summit from 1,000 bp upstream to 200 bp downstream of the gene start

Genes with a peak near their start (2048):
HMGB2, VSR5, AT3G25014, AT5G15110, AT5G11400, PMH2, PDK1, ABCA7, AT5G25100, AT2G34480, AT4G12735, AT5G60520, AT5G60285, AT4G17200, AT4G05370, AT1G16220, AT2G22820, AT1G80140, AT2G20320, AT4G09012, AT1G78840, MEE8, AT1G72960, SDH1-2, AT3G51290,
AT1G71070, AT5G54420, AT3G56740, AT1G26970, AT1G75300, AT5G41780, AT3G28020, AT2G24380, AT1G14270, AT2G16360, AT5G10040, AT5G03750, AT3G46260, RAD51, AT3G03870, AT2G40650, AT1G64107, AT3G59930, AT5G02160, AT1G52320, AT4G23580, AT5G55450, CYP71A21, ABCC15, AT2G38790,
AT3G11580, AT2G34670, AT1G74870, AT5G54300, AT3G51710, EP1, AT3G29340, NF-YC2, AT5G55270, AT5G05650, PRMT6, AT2G18190, AT1G16570, CSP41A, AT5G10120, NAGK, AT5G50070, ACHT1, AT2G37840, AT4G12150, AT1G77932, AT4G24300, GH9A1, ATPMEPCRC, AT3G04590,
AT2G03130, AT4G26770, ABCG14, AT1G79390, AT1G08005, MIR416, AT1G02760, AT3G57960, AT2G35410, SEC15A, AT1G08790, CRF8, AT2G17670, AT3G54550, AT3G52460, AT5G15810, AT4G23510, NOV, RKD2, AT4G14260, AT3G57970, TOC159, AT3G53490, AT4G16920, MYB113,
CYP96A11, AT1G04910, AT4G31460, SNC1, AT1G20800, AT1G30755, AT1G33750, AT2G27710, AT1G30910, AT2G01020, AT4G05170, AT2G22750, AT4G39230, AT3G06890, AT1G60460, AT5G08560, AT2G18600, UGT71C2, EMB1895, AT1G66780, AT2G33855, ALD1, ARD3, TCP5, PME1,
RSZ21, AT4G12940, SDE5, EMB1030, AT1G69630, AO1, AT3G28980, AT2G28720, AT1G07500, AT1G55290, AT4G02850, MSL9, AT3G15430, AT1G63870, AT4G13620, UREF, AT1G17910, AT5G35580, AT3G26720, AT1G69790, PEX11E, AT1G79030, AT3G48220, ARI12, AT1G51890,
AT1G66210, AT1G48820, AT2G24680, AT1G56690, CYSA, AT4G12600, AT4G15165, AT5G06050, AT3G59260, MEE57, AT4G14480, AT5G65440, ABCB3, AT1G53815, CERK1, ABCG37, AT2G21760, EIN4, AT4G32790, AT2G20690, AT2G28970, AT2G35430, SK21, AT5G05960, AT5G57670,
IMPA-5, AT5G12100, AT3G61080, RAB1A, AT3G55700, AT1G20170, AT3G12540, UGE5, AT5G25340, APX3, GSTF12, MYB63, CSY2, BPG2, AT4G21903, AT1G49140, CYCP1;1, AT5G42092, AT1G56100, AT5G01790, AT5G51420, AT5G38030, AT5G10050, XYLT, CPUORF7,
AT3G45851, UBP13, AT1G80520, AT1G59950, AT1G48400, PDF1A, SPL2, MORF6, AGO2, AT2G28810, AT3G58270, AT4G23590, NDR1, AT2G14800, AT4G08730, AT3G44620, AT2G42365, SP1L1, AT4G26480, AT1G68680, AT5G57770, HSP18.2, AT4G12280, DD46, AT4G16745,
EDA5, HKT1, AT4G24610, AT2G37610, AT5G57760, HDA18, AT3G17265, AT3G58430, AT4G04690, IAA20, ARPC3, AT5G26300, AT5G49320, ARC6, SR1, AT1G11684, AT2G42300, ROS3, AT1G77890, AT2G18340, COBL1, HSFB4, AT2G19630, AT5G41060, AT5G15805,
AT1G63360, PAH2, AT1G27150, AT5G23510, AT4G36660, XIE, AT5G39940, AT5G27760, AT5G53030, SHM6, AT5G44770, AT1G20120, AT5G19170, RPL3B, AT5G22660, AT3G57360, RABB1a, EFE, LAC17, GC4, AT4G37860, AT5G03460, AT3G18700, AT1G09794, AT3G62850,
AT2G33705, AT3G56870, AT2G01554, TPPD, AT1G33050, EMB1793, HDR, AT4G24310, WRKY50, AT2G17500, AT1G54550, MKK8, MIR413, AT5G53410, AT5G14290, AT3G13432, AT3G58890, AT3G05725, AT4G32090, AT4G01090, AT1G19390, MYB36, AT5G26250, AT4G34660, PPC3,
LTA2, AT4G10420, AT4G11680, AT1G58120, MAP1D, AT2G39650, CASP5, AT4G21020, AT3G53600, NAC012, AT1G76830, AT3G15940, AT5G42200, AT5G52780, RNR1, SGF29a, AT1G57565, AT3G59110, CYP86C2, AT1G74820, AT3G60070, AT1G21695, AT1G11950, AT5G41774, AT2G32190,
AT2G14500, AL3, NAC083, PLA2-GAMMA, NTMC2T6.2, AT1G18060, CM2, CPK9, AT4G38050, AT3G61300, AT3G52350, MEE21, AT2G17740, AT2G34290, RSL2, AT4G00520, AT5G59940, HCF173, AT3G62310, AT2G38640, AT1G53200, AT3G59052, RHS12, AT4G19800, AT1G70500,
AT1G07450, CHX2, AT2G45460, AT5G17760, AT4G13100, AT2G05720, AT1G49680, AT4G31470, PGM3, AT3G58760, AT3G13680, APRR8, AT1G31310, AT1G12451, AT2G18560, APPR6, AT5G14150, AT3G01324, AT2G23834, AT3G28510, AT5G10590, AT5G09560, ftsh10, PrfB3, AT2G20515,
AT2G23830, CHX20, CKX3, AT3G02670, ROPGEF8, AT1G51620, AT1G51040, AT4G29650, BGLU1, GalAK, AT3G03510, AT3G02370, AT1G78895, AT5G23390, AT1G37020, MYB59, AT4G28430, GMI1, PERK12, LAC12, PCR11, ATCSA-1, AT1G17620, EXPA10, AT2G04852,
TPX2, AT1G08040, AT3G27470, MES4, AT2G44195, AT1G35660, ARR3, EIL2, AT3G09405, NIK1, SSE1, FBP7, AT1G62920, BAM1, AT3G62280, AT1G67390, AT3G09020, OPT5, RID2, MAK10, SPL4, RL2, CDI, TCP12, SNRK2.3,
CYP79F2, AT5G13360, MEE13, AT5G35640, AT5G66050, AT3G16330, AT3G10986, PIS1, TOM20-1, AT5G27020, TCH4, NAK, PAI3, AT1G28680, AT4G15050, RGLG1, AT2G45920, AT5G52430, BAM5, AT2G29930, LUL2, SR, ZTL, NUDT7, AT2G29800,
NMD3, AT5G08340, PUR7, AT1G20750, AT2G39782, AT3G17626, AT5G14460, AT2G18690, AT1G21470, AT2G01160, AT5G26190, AT4G13160, AT5G44990, AT2G25605, AT4G34760, AT1G62820, AT1G04340, AT3G27880, AT4G25690, AT2G18670, AT5G04070, AT1G23450, hemf2, AT4G29620, AT5G51390,
AT5G55508, MC3, TGH, AT5G03380, AT2G32130, AT4G22030, AT1G14060, UBC25, AT4G15955, BASL, CYP76C6, AT4G09040, AT2G15640, AT3G44760, RPT6A, CPL2, AT2G44580, AT4G04925, AT2G23400, AT3G58020, AT5G52270, AT4G17210, RBL, REV3, ABCB26,
KRP6, AT3G50160, AT2G43120, AT1G36230, AT1G21651, SOX, ROP1, AT1G12850, XIJ, AT5G10880, SIP1, AT5G10340, CTC1, AT1G23270, AT3G44765, AT2G38900, AT4G07932, AT5G41840, UPL6, PKS2, AT4G14190, AT3G12502, UBC30, AT1G09010, AT1G32910,
AT2G31440, AT5G38490, PDAT, TCP10, AT1G27480, TIL2, HCD1, AT5G25330, MP, AT4G16060, AT5G15853, AT5G59055, AT1G61150, AT5G35631, AT5G25320, AT5G51180, ADF2, AT1G11905, AT2G33796, TBL33, AT3G04150, AT1G09370, CAX6, NADP-ME1, AT3G59170,
SPL3, AT3G08670, PP2-B12, HIPP21, AT5G65120, PSRP5, AT1G33840, AT1G10220, GLB3, FAB1B, AT5G26114, AT3G53040, AT1G52470, AT1G52100, AT1G35220, AT2G29790, AT4G00165, AT1G63100, AT1G03365, AT4G24380, CAC3, PLDALPHA3, AT5G48800, AT1G41820, LEA7,
AT5G14610, AT3G61389, AT5G37050, AT3G49640, CIP7, AT4G32785, MUM2, QWRF9, AT3G09330, AT4G30030, AT1G57720, AT1G51160, AT5G50995, ARR7, AT1G25682, AT5G08565, AT3G30770, HPR3, ATKRS-1, AT4G01380, AT3G05602, AT2G30945, AT2G18180, AT2G29040, AT3G01660,
AT5G48060, AT5G56770, CRD1, DRP4A, AT5G38340, AT4G16162, EC1.3, NAC001, AT1G02750, MYR2, AT3G58340, AT3G13020, AT5G49680, AT4G03175, MAN6, AT3G18880, AT1G11240, QRT2, VSR1, PUT5, MPPalpha, PRA8, MYB31, AT1G09400, AARE,
AT4G29850, TBL19, AT2G07213, AT1G56165, GSTU18, RABG3E, AT5G59050, AT1G79080, AT2G05350, HSF4, AT2G28510, AT1G53460, AT4G02030, AT4G01810, AT2G39410, AT4G33670, IBR3, AT5G19840, AT4G30650, HO4, AT1G29740, AT1G16680, AT5G26180, AT1G19040, ENODL9,
AT1G11810, AT2G16580, TES, AT5G57345, AT3G18680, AT1G13920, AT2G08986, AT3G05327, AT1G74060, AT3G57570, AT1G72130, CXE16, IAA10, AT1G76200, AT3G61090, AT4G23460, EMB2752, XTR6, AT1G23530, AT1G52140, AT1G76120, AT1G13310, AT2G15740, AT1G49390, AT5G57060,
AT2G35945, SBH2, AT4G33900, FUT2, AT5G06280, AT1G06148, TOC75-I, AT2G03420, AT5G09940, AT5G56400, MLP43, AT1G23040, AT1G53820, AT5G60400, AT3G45040, CLE11, GH9C1, AT2G30180, A7, AT5G26100, AT5G45790, CRK6, AT1G62680, ABCB25, ISI1,
AT5G54148, AT4G10955, AT3G09110, RanBPM, ACOS5, CRF5, AT5G04970, IDD12, AT3G48390, GSNAP, MEE9, SLD5, AMY2, AT3G45220, AT4G05260, AT2G02900, PCFS4, AT4G14390, ABCE3, AT2G05360, AT4G32640, AT4G05540, ACHT3, AT3G44400, AT3G55665,
AT1G72890, MSRB8, AT2G24545, YSL1, AT5G40300, AT5G38610, BLH11, SWI3A, AT2G27730, HB1, AT3G53965, AT5G25102, AT3G56610, AT2G21640, HBT, AT2G40860, AT1G58122, AT3G10590, AT1G16350, AT1G80750, AT1G68240, NAC073, TCP20, bZIP68, AT5G02460,
AT1G64572, AT4G34380, AT5G27230, EBS3, AT1G31258, AT3G54000, AT2G44390, SRO3, NPR4, AT2G35640, AT1G33820, AT1G76460, AT5G56975, AT1G29290, NdhN, AT1G17160, NBP35, AT5G39230, HCF106, AT3G17620, AT1G03140, AT1G30016, AT1G53450, AT3G25573, SRP2,
IRX1, APD4, ZIP9, TRM30, EDA1, AT3G06220, AT3G24210, ARI4, AT1G53930, AT2G01021, AT2G27700, AT4G21010, EXPA2, AT5G57270, AT3G45400, AT1G29465, AT1G10330, AT5G47510, AT1G04645, AT1G69572, WRKY23, AT5G55380, AT3G05940, GLP9, IBR10,
AT3G25572, MPK20, FUT5, ACYB-2, AT2G04090, AT3G47040, AT3G17845, AT1G04810, AT5G11730, AT2G35420, AT1G62935, AT1G31940, LBD21, AT3G16510, TPPH, AT1G34220, AT1G63010, AT5G45210, AT3G18180, AT2G16450, FLA9, AT3G19320, AT2G29820, AT1G12790, ATCS,
SPL5, AT1G21528, EMB2271, SRC2, AT5G12900, AT1G74140, XTH17, AT3G54460, AT4G38640, AT1G62420, NTM1, AT1G09910, AT1G29730, HVA22H, AT5G14990, CER7, MAMI, AT3G45320, AT3G07640, AT2G42180, AT4G38650, AT3G29310, TRZ4, AT2G42290, ETR1,
AT3G22540, DAZ2, AT5G49800, ORP1A, AT1G70420, YUC8, AT5G02385, GTG1, AT1G33420, NAR1, GPX2, AT1G05840, AT4G20200, SSL4, GAUT15, AT1G03250, AT2G34380, AT4G15040, AT2G20360, UCP2, AGL103, AT2G24510, AT5G47800, AT5G28190, AT5G07770,
AT1G74410, AT1G06580, RAD23C, ABCG10, AT2G31018, SNRK2-8, MIR847, AT4G13680, AT3G20430, AT1G43145, AT4G24231, AT4G08160, AT1G74545, PAP18, LGO, AT3G45480, AT1G06440, AT3G21400, UNE14, AT3G06880, AT3G58410, AT3G43623, PIRL2, AT2G19582, AT4G19140,
AT2G42460, HINT 2, AT4G29420, AT3G46870, AT3G52330, AT3G21130, AT4G39235, AT4G23360, AT3G43970, AT4G35940, ASP2, NYC1, UGT73D1, AT1G16950, CPK14, MIR842, NTL, AT5G13400, Nek7, AT4G02880, AT5G38250, WRKY46, AT5G41500, PHE1, AT5G61240,
AT3G28570, AT5G16870, G3Pp2, GUS2, MLP168, AT1G70640, PUB54, AT2G15420, AT1G34020, AT1G51402, JAC1, AT4G31615, AT1G58170, AT4G28450, AT5G64460, CRF7, AT1G53935, AT4G37685, VPS37-1, AT2G24390, ESP, CNGC15, AT3G28580, KNAT4, AT2G32600,
RPA70C, AT5G13880, AT2G41360, RA-5, AT1G60750, ABCA3, AT1G72790, AT1G32140, AT3G28610, AT5G53680, AT3G22030, MIR773a, CYP710A3, AT3G21120, AT1G48610, AT3G04660, AT2G16586, AT1G01080, AT1G26320, AT5G51340, AT3G58400, EMB506, AT2G27740, AT5G44720, AT4G15970,
BAM4, AT1G23830, AT3G46750, AT4G30040, AT1G49980, AT2G01780, SEOR1, AT5G26760, AT5G03110, NQR, AT3G10250, AT1G66855, AT1G30757, AT1G19310, AT5G55460, AT5G65560, AT1G04380, TAF11b, AT1G36240, MNS2, AT3G58150, AT4G31650, AT5G40080, AT4G11990, AT1G65170,
AT2G19290, AT2G42980, AT5G62970, AT1G21480, GTE3, BAG6, AT3G52110, AT1G29418, AT5G55507, RKD4, AT2G32730, CAL, AT4G20100, AT2G26440, AT2G38030, RIC2, AT4G12590, AFP2, AT1G76892, UGT74D1, AT1G48780, EB1B, AT2G43500, AT1G26930, PEX11D,
HVT1, AT4G21720, CDPK6, PRA1.B6, AT3G60320, AT1G76700, CPK1, UNE17, AT5G67640, AT5G64780, AT1G49150, AT2G18196, AT1G79620, ATARCA, CLE13, AT2G34355, AT1G02740, AT1G71490, AT5G15802, TIM, AT3G46610, CRK5, AT5G61570, AT4G18501, NAC046,
GSL05, AT5G04700, AT5G54370, AT5G41860, CPL5, TRZ1, AT5G06790, AT2G20970, AT3G57910, RIC5, AT1G34050, CCR1, IQD25, HBI1, AT2G27610, AT4G25740, AT5G59530, AT1G74875, AT3G11770, STE14A, AT1G77122, AT1G61610, AT2G32630, APG3, AT3G25855,
TET5, ALMT6, AT3G45440, AT5G37920, AT1G17340, AT2G20720, AT4G09647, AT5G20181, AT4G29680, NUDT6, sks14, AT5G64790, ARFD1B, LUL4, AT3G58380, AT1G69460, PHOT2, SRO2, AT1G14310, PPa5, MUS81, AT5G49110, AT1G06925, AT1G47390, AT1G26410,
AT3G61680, FD4, KCS19, AT5G44345, AT3G04200, AT3G23080, AT3G08530, AT1G21520, GH9A3, NRPB10, AT2G01023, AT5G11830, AT5G27010, AT2G41473, AT4G18840, AT5G48710, SEC1B, EMB2743, AT5G35375, AT2G32500, LrgB, EML1, AT4G32050, AT5G15000, AT2G31580,
CPT, AMT2, AT5G51840, ABC4, PRA1.B4, AT5G40180, AT2G17442, AT5G51920, AT3G58330, GRP3S, AT3G03405, AT5G35660, AT4G08640, AT2G22360, AT1G21660, AT4G39700, AT3G24216, NRT2:1, AGP11, GEX1, AT3G05340, MIR778, AT5G10900, ZCF37, AT3G22210,
AT5G23170, AT2G27280, AT5G02210, AT1G47497, BCCP2, GATA17, AT3G50290, AT5G09876, AT3G01170, AT5G46490, AT1G55450, AT2G35170, AT1G62630, AT3G20160, EXPA11, AT3G05835, PSF2, AT3G43910, AT3G14480, PRPL11, FUC1, BNQ2, AT3G01705, AT1G09170, AT5G49780,
AT4G27290, AT5G02760, AT2G29360, PERK11, AT1G11860, AT1G63590, GATL10, EMB2773, AT1G70360, AT5G01445, GRF8, AT5G35695, AT4G35660, VSR7, IAA32, AT1G02770, AT1G15850, RLP21, AT3G20395, AT5G11850, AT5G37420, AT1G46840, AT1G60720, AT3G45965, AT3G63230,
AT1G03660, emb2731, AT3G13898, FPS2, AGL87, AT4G25290, AT1G61660, DEG6, AT5G23840, AT4G13550, sks15, ZIP4, AT2G42480, AT5G36190, AT5G44950, AT5G26620, TRXF2, AT1G76600, AT5G61950, AT3G51410, AT3G54680, AT3G08630, AT3G61198, AT1G68200, AT5G53700,
AT1G05990, AT5G03930, AT5G14995, SAMBA, AT4G04404, AT1G22510, SQD1, TUB4, BZIP34, AT5G02180, AT5G24600, AT3G06170, AT3G19790, CYP705A22, AT3G12950, FAD5, AT5G56890, AT5G50120, AT4G33610, KINESIN-13A, RGTB2, AT1G60820, UBP14, AT4G30910, LGT8,
AT3G61678, AT5G54450, AT3G60075, AT3G13760, AT4G22380, AT5G41050, AT1G67856, AT5G14980, ACT1, RLP54, mtLPD2, AT1G23510, ARFA1E, NP1, AT2G11005, AT5G38390, AT2G42470, TOR, AT1G49350, AT5G06970, RLP55, AT4G26230, AT3G22720, AT1G07120, AT2G29320,
AT4G17780, GLIP2, AT2G33200, AT3G49400, AT3G63220, AT1G23520, INP1, AT1G05930, ABO6, AT3G60560, DOF4.4, AT5G05420, NMT1, HIR1, AT3G19055, AT1G57580, AT4G12990, ANNAT7, AT2G31585, AT1G05925, SKS1, ARA1, AT5G67290, AT1G05150, ENDO3,
AT5G41401, CRR28, AT3G62860, AT1G29210, AT4G30310, AT1G18980, AT1G06645, AT2G34610, AT1G09410, AT4G25692, AT1G49100, AT1G21340, AT1G18486, AT4G14270, AT5G35370, AT2G24255, AT4G12710, AT3G10930, AT3G53980, AT2G45020, AT1G06450, CKS, PLDALPHA2, AT3G07910, MTM1,
AT4G10112, AT5G13610, AT2G38830, AT4G36980, AT4G01023, SUMO5, AT3G58610, AT1G29020, AT5G38396, ABCI19, AT4G34320, AT5G17830, AT1G61065, ZAT7, AT3G14595, FBS3, NUDT24, AT3G21755, RBL6, AT1G66810, AT5G64030, SDG35, AT5G14730, OBP2, AT3G23350,
AT3G49800, AT2G47010, AT3G25570, AT3G28193, CYP98A9, AT1G07860, AT1G11850, AT1G13520, AT1G53220, OXS2, AT4G30050, AT5G11820, AT5G33370, TDX, AT4G36840, AT5G47380, AT3G45730, CYP86C1, AT1G72240, SAD2, AtkdsA1, AT5G55750, AT1G50890, SECA2, AT1G20760,
HSP60-3A, CPK5, MEE5, AT1G61860, SRPK4, AT3G19330, AT5G18037, NRT1:2, EDS5, CIPK22, AT5G43390, CLE44, WAK5, AT2G35120, STP11, EMB3111, MHK, AT3G47540, AT4G35733, AT2G25510, AT4G30330, AT1G49015, AT5G24250, AT4G29640, AT1G10340,
AT3G45740, AT1G30350, FVE, AT3G30768, MT2B, AT1G23460, AT5G63690, AT2G19920, AT4G22370, PFS2, AT1G03960, PGLP2, AT4G00232, AT3G05130, AT1G22700, AT5G03668, LRE, UCH1, AT2G27390, MEE49, MIR846, MIR391, AT5G60070, FLA6, PNP-A,
FUT11, AT4G39952, AT5G46600, SAC3A, ATA20, AT4G24760, AT4G27890, HDG7, AT1G18490, AT4G39345, AT1G53550, DYW1, AT3G09160, AT2G01010, GAUT2, AT1G03440, AT4G23910, AT5G58005, AT3G22980, AT3G15860, AT5G04267, TED6, AT2G24300, BPM4, AT2G20921,
AT3G26540, AT1G12855, GONST4, LCR44, ABCI16, AT3G02590, AT3G20850, AT5G16330, AT1G08910, AT5G54540, AT1G11200, AT5G12280, UMAMIT3, AT5G22020, AT4G26460, AT4G20095, TBL43, HAC2, AT5G23180, IMPA-7, LBD25, AT4G21192, AT4G11210, AT1G01730, AT5G20170,
AT2G03200, AT5G60290, AT1G29200, AT1G76050, AT1G27220, PHT1;2, AT2G25169, AT5G44940, AT3G15420, NAC077, SIS3, AT1G15385, AT5G43520, LigB, WRKY58, AT5G54930, TET2, AT5G26146, HCAR, BAS, ICME-LIKE1, AT5G59740, AT1G70280, AT4G13220, AT2G46190,
AT1G07460, AT4G17250, DI21, AT5G24080, PHOT1, AT3G10526, GNA1, EMB2820, MEI1, MEF18, AT1G28610, AT3G62285, NAC069, ATL63, AT5G05880, AT5G01870, SIB2, AT1G31550, AT2G02870, GOX2, AT2G42485, CIP4, BIM1, AT3G22080, RER1,
AT2G34530, AT4G32960, AT2G21200, AT4G02425, AT4G19360, AT2G43210, MS2, AT5G37200, PIMT2, AT1G62170, BFN1, AT3G15111, AT2G16300, AT1G20770, AT5G63370, WRKY40, AT3G57900, AT3G23330, AT5G23610, emb2444, ECT6, AT5G06165, AT5G42410, PP2-B5, AT4G34215,
AT5G38240, AT1G69470, BIGYIN, AT2G06025, IQD31, PYL7, UBC23, AT1G72645, AT5G10110, AT5G53588, AT3G10320, GulLO6, UPL4, AT1G72620, AT2G30680, AT3G43180, AT5G26150, AT3G02280, AT2G01755, AAP6, AT2G13422, AT2G19210, AT3G47010, AT4G21300, AT4G19460,
AT4G10550, AT2G14290, AT2G37580, bZIP43, CFM3A, MAP65-2, AT1G13670, MAP65-8, AT1G13195, AT1G20410, SRF4, ATGP4, AT2G17695, AT1G33270, AT3G61720, COBL7, CR4, AT2G41620, AT3G57350, AT4G18450, AT3G28460, KOB1, AT5G31412, AT3G14475, AT1G67460,
AT1G05270, WRKY18, CBL7, AT5G17130, AT5G10946, AT1G66910, AT5G03140, AT1G67520, AT2G38240, LGT5, UNE1, AT4G12731, SPP1, AT2G40240, AT1G17500, ABCC10, CSD3, AT4G37850, AT1G23910, AT1G33600, TBL23, AT3G58880, GR1, AT3G46240, AT2G24280,
AT1G74790, TAFII21, AT5G52750, AT2G19893, AT1G20180, AT2G05420, AT1G33290, AT5G15520, AT2G02890, AT2G32550, AT5G53590, COBL6, AT3G45540, AT5G28931, AT1G68850, ACA6, AT5G65274, AT3G46070, AT3G57800, FH19, AT5G35690, AT1G66490, MYB10, AT2G40710, CYP89A6,
AT4G11690, AT2G43960, GPX3, NUP1, CYP71B34, AT1G55040, AT5G66310, AT3G04600, SAUR20, AT1G31772, AT4G39753, CYSB, AT1G04650, AT3G25545, AT1G28280, AT5G08250, AT5G09770, AT5G57820, AT4G32680, MLP329, AT5G19030, AT1G72460, AT5G46105, AT1G65180, MIR158a,
AT5G66670, AT5G32470, AT5G59540, PMS1, AT1G50080, AT1G16025, AT1G55615, AT5G07790, AT3G15040, SDP1-LIKE, AT5G02140, AT2G16870, TT16, AT3G27865, AT1G68230, AT5G06980, AT4G17350, AT5G56820, AT2G25500, VCS, DUT1, AT4G03490, AT5G05710, AT1G56620, RAC6,
AT5G55505, AT4G00780, UMAMIT30, AT3G52345, NAC005, AT5G55150, G18F, AT5G65570, AT2G20010, Fes1C, GSTU16, AT5G58300, AT1G65000, AT3G20155, ANX2, AT5G11325, AT3G02100, CYP705A13, AT1G67820, AT5G38905, AT4G00040, E13L3, AT2G20142, AT4G14370, AT1G53660,
AT2G05060, AT3G20490, AT3G12850, AT4G28100, AT1G24430, AAC3, AT5G11990, GSL12, AT5G23460, AT3G47180, AT5G56960, ARAD2, AT1G43860, AT2G05518, PHYD, ARL, AT5G01140, AT2G47310, AT3G03230, AT4G28460, AT3G12510, AT1G80320, AT1G10320, AT1G35330, AT5G61190,
AT2G44400, AT5G41270, AT4G25580, AT3G24710, AT1G61480, ASHR2, PHS1, STP6, MC5, AT3G45020, AT2G04900, AT2G42190, AT4G31810, AT3G56230, AT1G34030, AT4G22840, cPT9, AT2G46490, PnsB3, AT2G39320, AT5G02220, AT1G53030, AT5G61050, AT1G43010, AT3G44805,
RAD23A, DREB19, AT5G09995, PDE247, AT4G36988, QUA1, AT5G57310, AT5G16610, Cpn60beta3, AT5G53540, AT1G62770, AT2G28090, EC1.2, AT5G28320, AT2G02970, AT4G13965, AT3G02650, AT2G18917, ATZW10, AT5G67550, AT4G19770, AT2G33220, AT1G05330, ARF22, SCPL43,
AT5G25280, RTM2, AT1G29700, AT1G51900, AT5G18040, UNE2, AT4G26180, AT3G29300, AT5G37140, AT4G31620, AT5G22870, AT5G46530, SPP2, AT2G04050, AIP3, GATA10, AT4G00234, MIR858a, AT2G34020, AT3G26730, AT3G49305, CRK7, AT4G16790, AT2G40802, RIBA2,
AT4G34170, AT5G02070, AT5G39200, AT1G78940, MIR156d, CPK27, AT5G40690, AT4G27050, AT5G55650, AT2G04440, AT5G37210, AT5G10010, AT1G37007, AT3G62320, MPK18, AT4G15240, AT3G26782, AT2G28960, AT4G13540, AT4G35980, XTH18, CPK2, JAZ11, AT1G69523, AT5G54410,
AT4G22440, AT1G05370, AT2G36550, AT3G61390, AT2G01667, AT2G37070, AT1G51030, AT1G03150, AT3G54780, PP2-B4, SYP112, AT1G10586, AT4G10110, AT2G30942, CSLG1, SAG101, AT1G12460, GUN5, AT5G18850, AT1G32570, AT1G67000, AT5G27967, BOR5, KIN11, AT1G35550,
PAP1, UBQ9, AT2G21195, XIP1, AT5G45280, AT3G03130, PFK3, AT1G78720, LCR4, AT3G16200, AT2G37310, PLA2A, AT4G14226, AT2G37320, EMB3006, AT3G18640, AGO6, AT3G09510, AT5G42053, AT2G31862, AT1G31950, ABCG38, GOX1, AT4G30790, AT4G03620,
AT4G02655, AT5G52330, AT1G43810, AT1G14430, AT4G31330, AT4G34360, AT5G53230, AT2G40765, AT4G14385, GT13, AT5G24240, AT2G33920, AT1G15270, AHP4, OFP3, AT1G06650, AT1G63980, AT1G78780, AT1G13540, RUXF, AT2G18193, THH1, MAN7, AT4G31320, AT1G06630,
AT3G44510, AT1G56400, ERD14, SCRL23, RGF5, AT4G14380, AT1G52220, AT5G02000, AT1G52315, AT3G07900, AT3G10750, CP29, PCR1, PANC, MMT, AT2G38660, RECQ4B, GLYI8, MEE29, TRFL3, RPT5B, AT3G46800, DIN4, COL1, AT1G64330,
AT5G52940, AT5G17560, MYB27, AT3G18670, AT2G30930, AT1G21580, AT5G42490, ORP4A, AT1G05310, AT1G04800, CSLB01, AT1G59690, AT2G17190, AT1G55460, AT3G53470, RR17, AT5G47190, CYP96A14P, AT1G70350, AT1G67020, AT3G45310, CP1, AT3G15460, GATB, AT5G23405,
AT3G60420, AT1G51035, HT1, AT4G27885, AT1G22290, AT5G23850, AT5G56880, TOC75-III, AT2G33930, CYP96A5, EDA16, GER1, emb2742, AT4G03370, LCR15, AT3G15380, AT3G23420, AT5G41740, AT3G18840, HAC12, BCAT-1, AT3G58320, AT1G14688, SWI1, AT1G66180,
TET11, AT5G55980, NAC036, RPL15, NPY3, PRD3, AT4G01230, SMP1, MEF8, GSL04, AT2G46308, AT1G10350, AGL105, AT4G29070, AT1G15860, EXT12, AT5G16300, pBRP2, AT1G52565, AT1G07190, ATS1, AT4G22265, SVL3, AT5G48420, AT3G56891,
AT5G17700, AGD2, AT5G16420, GAPA, AT5G50230, PAO3, MIR865, AT4G10596, AT4G08875, AT4G03500, AT4G03830, ERF8, AT5G48690, AT1G01390, TPK4, TEJ, WIH3, AT1G66820, AT3G60080, AT1G52680, AOC4, AT4G32510, AT4G29030
